NEK7
Homo sapiens, Harmonizome dataset Kinase Library Serine Threonine Kinome Atlas

NIMA-related kinase 7. NIMA-related kinases share high amino acid sequence identity with the gene product of the Aspergillus nidulans 'never in mitosis A' gene, which controls initiation of mitosis.[supplied by OMIM, Jul 2002] (NCBI Entrez Gene Database, 140609)

Set type: kinase
Association: substrate-kinase associations from high-thorughput phosphoproteomics data
Measurement: protein phosphorylation by PSPA

Genes (100):
PALS1, PLXNB1, OFD1, EIF5B, TTN, TRAFD1, ATXN7, EHBP1, OSBPL1A, ABCC9, PLEKHG1, PLXNB2, VPS8, HAUS6, AFTPH, DENND4C, TSHZ1, SPEN, WWC1, TASOR2, RGPD3, RGPD4, RGPD8, TRAT1, AKAP8,
ARHGDIA, LSG1, SMC3, TOP1, SEPHS1, KCNQ1, RTTN, PANK4, BEND3, SUDS3, NIN, SFPQ, C2CD5, CTNNBL1, AHNAK, NAMPT, IRF4, CENPC, GSTCD, RANBP2, HDGFL2, GAREM1, BDP1, ZMYND8, ZNF79,
SSX2IP, APBB1IP, LIMCH1, PHF6, CEP192, CASP8AP2, TCIRG1, PDXDC1, WDR44, JAK1, TP53BP1, FAM219A, INF2, COPS8, DCX, PDHA2, PDHA1, PRUNE2, VAV2, KCMF1, ITGB4, GOLGB1, HERC1, STIM2, SYNM,
TRIP6, ESF1, TARDBP, JMJD1C, SLC49A4, BOD1L1, NELFE, IQSEC1, GIT1, RCN2, CENPF, CAST, RBM8A, RGPD5, CLK3, ARHGAP45, PRP4K, PDCD11, ZFP62, F2R, LRRFIP1, RHBDF2, CARD11, REEP2, INTS3
